Organism: Candida albicans SC5314
Source: Candida Genome Database phenotype annotations

Genes whose perturbation gives this phenotype (7):
- CAP1 (DNA-binding transcription factor): null, homozygous diploid, classical genetics PMID:39432552
- COQ3 (hexaprenyldihydroxybenzoate methyltransferase): null, homozygous diploid, classical genetics PMID:26325183
- GLR1 (glutathione-disulfide reductase): null, homozygous diploid, classical genetics PMID:39432552
- GPX3 (Gpx3p): null, homozygous diploid, classical genetics PMID:39432552
- HOG1 (mitogen-activated protein kinase): null, homozygous diploid, classical genetics PMID:39432552
- PBS2 (mitogen-activated protein kinase kinase): null, homozygous diploid, classical genetics PMID:39432552
- SSK2 (mitogen-activated protein kinase kinase kinase): null, homozygous diploid, classical genetics PMID:39432552

Phenotype: resistance to chemicals: decreased (linolenic acid)
Parent terms: is a resistance to chemicals: decreased
